Organism: Macaca mulatta
Source: Gene Ontology annotations
Aspect: biological process
Further genes annotated only to more specific terms: 384
Evidence codes: IEA electronic annotation

Genes annotated directly: involved in, IEA (4):
ATG7, ITCH, PRKN, TRIM32

GO term: positive regulation of catabolic process
Any process that activates or increases the frequency, rate or extent of the chemical reactions and pathways resulting in the breakdown of substances.
Identifier: GO:0009896
Synonyms: positive regulation of breakdown; positive regulation of catabolism; positive regulation of degradation; up regulation of catabolic process; up-regulation of catabolic process; upregulation of catabolic process
Parent terms: is a positive regulation of metabolic process; is a regulation of catabolic process
Regulates: positively regulates catabolic process
Child terms with annotated genes: positive regulation of mitochondrial RNA catabolic process (3); positive regulation of autophagy (125); positive regulation of nucleotide catabolic process (13); positive regulation of protein catabolic process (154); positive regulation of glycogen catabolic process (1); RNA destabilization (68); positive regulation of lipid catabolic process (20); positive regulation of mRNA catabolic process (76); positive regulation of collagen catabolic process (1); positive regulation of ornithine catabolic process (1); positive regulation of hydrogen peroxide catabolic process (1); positive regulation of DNA catabolic process (1); positive regulation of glucose catabolic process to lactate via pyruvate (1); positive regulation of miRNA catabolic process (4); positive regulation of receptor catabolic process (6)
